# MAP6D1

Organism: Homo sapiens
Source: miEAA, miRTarBase mature

microRNAs (7):
- hsa-miR-192-5p
- hsa-miR-4433b-5p
- hsa-miR-4487
- hsa-miR-6760-3p
- hsa-miR-4433a-5p
- hsa-miR-215-5p
- hsa-miR-6874-5p
